Organism: Homo sapiens
Source: ChEA3, ARCHS4 co-expression library
Content: the 300 genes whose expression follows the factor's most closely across public RNA-seq samples

Co-expressed genes (300):
SSH2 LRRK2 CFLAR SMCHD1 DOCK8 TLR1 MXD1 CR1 LYN TMEM154 LYST SORL1 CLEC7A TLR8 TLR4 DOCK2 NAIP TLR6 AKAP13 NIBAN1 CTSS ADGRE2 FYB1 FGL2 PTPRJ
RASSF2 MNDA ALPK1 DDX60L KMT2C SLC12A6 NAMPT PLXNC1 PTPRC IRAK3 MCTP2 DENND3 TLR2 KDM7A NCF2 B4GALNT2 WIPF1 NIN UTRN BACH1 TIGD1 EPB41 ADAM32 USP15 MPEG1
ADGRE3 SIRPB1 TCP11L2 GCA REL CLEC12A SMG1 VPS13B SMG1P1 FPR2 VNN2 WDFY3 IL17RA GVINP1 NHSL2 ATM RAB33B MEFV PIK3CG JAK2 FCGR2C SIRPB2 CYBB IL6R PCNX1
NCOA4 XAF1 P2RY13 CYB5R4 MCL1 APAF1 SYK DMXL2 MBNL1 TUT7 DOCK11 RNF149 SZT2 JAML DICER1 ZBTB37 DCAF12 IGSF6 ACSL1 EVI2B RESF1 MAP3K1 NLRC4 LCP2 MX2
MARCHF8 LCP1 MED13L LILRA1 ANKRD44 LNPEP TRAPPC3L CCDC125 SETX GPCPD1 TRANK1 MEGF9 BMPR1B MKRN1 MAP3K2 RIPOR2 SULT1B1 TNFRSF10C HCK TRIM58 OGFRL1 FRK ACAP2 DPYD NLRP12
FBXO15 APOL6 BOD1L1 RNF169 STK4 HERC1 HELB VPS13C ITGA4 RPAP2 PLCB2 ITGAX SFT2D2 KIAA1328 ALOX5 ATP9B SPATA20P1 ARHGAP26 HLA-DQA1 MAP3K5 HACD4 HCLS1 DOCK10 KAT6A MARCHF1
FAM228B GLT1D1 AOAH PARP14 MYO1F PTAFR NCOA2 SMG1P3 PLXDC2 XRN1 STX11 IGF2R FGR DAPP1 KCNE3 STK10 EP300 IQGAP1 PROK2 AHCY PREX1 TXNIP BLTP1 SPG11 ZEB2
AIF1 RNF213 BIRC6 TBXAS1 TRIM38 SRGN THEMIS2 FLI1 CPPED1 SLC25A37 ADIPOR1 CYTH4 SOS2 CFAP69 SLC11A1 HCG27 LILRA6 AFF1 FRY TREM1 CIITA FCRL5 MACF1 C5AR1 NUMB
MS4A6A INTU PTPRE RIOK3 ADGRE1 ATG16L2 AQP9 NFAT5 LRRFIP1 CLN5 JMJD1C BNIP3L RILPL2 FSIP2 MARF1 NCKAP1L MGAM CFP LILRB2 SMAP2 ARHGAP30 CXCR2 AKR1B15 AKNA USF3
ARHGAP25 PARVG CD226 ELF2 LILRB3 STEAP4 CLEC4D VNN3P SH3BP2 FCN1 ERBIN CCT7 LILRA2 MPP1 MBNL3 DDHD1 BRWD3 ACOT11 ITSN2 OSBPL8 STX7 WHAMMP3 CLEC4E RASGRP4 SIGLEC9
ATAD2B TEX9 ADCY7 FPR1 FHIP1A CHST15 FOXO3 ZBTB34 NOTCH2NLA RAN TENT5C CD302 CHD2 PHB1 NIPBL PARP8 ATP11B LIPN CARD8 SCLT1 HELZ ATXN7 MTND5P24 MIPOL1 CCT3
TPH2 CD300E EPC1 APOBEC3A KYNU BAZ2B CREBRF SIGLEC14 IKZF1 SP1 ELF1 GADL1 CBL NOD2 ITGAM PTPN6 WDPCP LST1 PNRC1 PYCR1 RPL8 INPP5D SEMA4D TMEM212 SAMD9L

Transcription factor: TET2 (tet methylcytosine dioxygenase 2)
